Organism: Caenorhabditis elegans
Source: Gene Ontology annotations
Aspect: molecular function
Evidence codes: IBA biological aspect of ancestor; IEA electronic annotation

Genes annotated directly (1):
- dlst-1: enables, IEA; IBA

GO term: dihydrolipoyllysine-residue succinyltransferase activity
Catalysis of the reaction: N(6)-[(R)-dihydrolipoyl]-L-lysyl-[2-oxoglutarate dehydrogenase complex component E2] + succinyl-CoA = N(6)-[(R)-S(8)-succinyldihydrolipoyl]-L-lysyl-[2-oxoglutarate dehydrogenase complex component E2] + CoA.
Identifier: GO:0004149
Synonyms: dihydrolipoamide S-succinyltransferase activity
Parent terms: is a S-succinyltransferase activity; is a catalytic activity, acting on a protein
